PRAM1 (Homo sapiens): relations recorded in curated interaction databases

PRAM1 interacts with A2M (IntAct/BioGRID) [PMID 21163940]; ABI2 (IntAct/BioGRID) [PMID 25416956]; APOE (BioGRID) [PMID 21163940]; APP (IntAct/BioGRID) [PMID 21163940]; BCAR1 (IntAct/BioGRID) [PMID 32296183]; CALR (IntAct) [PMID 32814053]; CCDC57 (IntAct/BioGRID) [PMID 25416956, 32296183]; CDC37 (IntAct/BioGRID) [PMID 21163940]; CDH1 (IntAct) [PMID 32814053]; CDK5R1 (IntAct) [PMID 32814053]; CRYAA (IntAct) [PMID 32814053]; DLST (IntAct) [PMID 32814053]; DPPA4 (BioGRID) [PMID 26687479]; DYNC1H1 (IntAct) [PMID 32814053]; FAS (BioGRID) [PMID 21803845]; FXR1 (IntAct/BioGRID) [PMID 32296183]; FXR2 (IntAct/BioGRID) [PMID 25416956, 31515488, 32296183]; GOLGA2 (IntAct/BioGRID) [PMID 32296183]; H1-4 (IntAct/BioGRID) [PMID 30021884]; HDAC3 (BioGRID) [PMID 16432238, 16730330]; KLK6 (IntAct) [PMID 32814053]; KRT40 (IntAct/BioGRID) [PMID 25416956]; LCP2 (BioGRID/HPRD) [PMID 11301322]; LYN (BioGRID/HPRD) [PMID 11301322]; MAST1 (IntAct/BioGRID) [PMID 21163940].
PRAM1 interacts with MBD1 (BioGRID) [PMID 16432238]; MXD1 (HPRD) [PMID 11430826]; NANOG (BioGRID) [PMID 26687479]; NCOR1 (BioGRID) [PMID 16730330]; NEDD9 (IntAct/BioGRID) [PMID 32296183]; NEK6 (BioGRID) [PMID 20873783]; NEK7 (IntAct) [PMID 32814053]; NHLRC2 (BioGRID) [PMID 30397336]; NPM1 (BioGRID) [PMID 21803845, 27419624]; PCGF1 (BioGRID) [PMID 26687479]; PML (BioGRID) [PMID 21803845, 27419624]; POU5F1 (BioGRID) [PMID 26687479]; PSEN1 (IntAct/BioGRID) [PMID 21163940]; RARA (BioGRID) [PMID 21803845, 27419624]; RIGI (BioGRID) [PMID 32513696]; RNF32 (IntAct/BioGRID) [PMID 21163940]; S100A3 (BioGRID) [PMID 30532072]; SH3RF1 (BioGRID) [PMID 32296183]; SKAP1 (IntAct/BioGRID) [PMID 25416956, 31515488, 32296183]; SKAP2 (BioGRID/HPRD) [PMID 11301322]; SUV39H1 (BioGRID) [PMID 16449642]; TP53 (BioGRID) [PMID 14976551]; TP53BP2 (BioGRID) [PMID 32296183]; TRIM27 (IntAct/BioGRID/HPRD) [PMID 9570750, 25416956]; UBE2E2 (BioGRID) [PMID 18073335].
PRAM1 interacts with ZRANB1 (BioGRID) [PMID 35944360].